cellular response to transforming growth factor beta stimulus (GO:0071560)
Mus musculus, miEAA, GO Annotations indirect mature

microRNAs (134):
- mmu-miR-384-3p
- mmu-miR-669n
- mmu-miR-741-3p
- mmu-miR-128-3p
- mmu-miR-324-3p
- mmu-miR-3093-5p
- mmu-miR-18a-5p
- mmu-miR-1943-5p
- mmu-miR-10a-5p
- mmu-miR-1198-5p
- mmu-miR-10b-5p
- mmu-miR-208a-3p
- mmu-miR-466e-5p
- mmu-miR-148b-3p
- mmu-miR-20a-5p
- mmu-miR-450b-5p
- mmu-miR-466o-3p
- mmu-miR-466p-5p
- mmu-miR-466f-3p
- mmu-miR-875-3p
- mmu-miR-343
- mmu-miR-145a-5p
- mmu-miR-466a-5p
- mmu-miR-541-5p
- mmu-miR-27a-3p
- mmu-miR-3971
- mmu-miR-181d-5p
- mmu-miR-1953
- mmu-miR-130b-3p
- mmu-miR-363-5p
- mmu-miR-29b-2-5p
- mmu-miR-5107-5p
- mmu-miR-181b-5p
- mmu-miR-223-3p
- mmu-miR-3470b
- mmu-miR-106b-5p
- mmu-miR-30d-5p
- mmu-miR-5113
- mmu-miR-362-5p
- mmu-miR-327
- mmu-miR-28c
- mmu-miR-93-5p
- mmu-miR-340-5p
- mmu-miR-511-3p
- mmu-miR-219a-5p
- mmu-miR-9-5p
- mmu-miR-296-3p
- mmu-miR-3065-5p
- mmu-miR-384-5p
- mmu-miR-30e-5p
- mmu-miR-29a-3p
- mmu-miR-17-5p
- mmu-miR-125b-2-3p
- mmu-miR-23b-3p
- mmu-miR-495-3p
- mmu-miR-19b-3p
- mmu-miR-1892
- mmu-miR-466k
- mmu-miR-152-3p
- mmu-miR-15a-5p
- mmu-miR-202-3p
- mmu-miR-297a-5p
- mmu-miR-124-3p
- mmu-miR-199a-3p
- mmu-miR-29b-3p
- mmu-miR-3090-3p
- mmu-miR-1897-5p
- mmu-miR-1894-3p
- mmu-miR-3082-5p
- mmu-miR-149-5p
- mmu-miR-696
- mmu-miR-1b-3p
- mmu-miR-140-5p
- mmu-miR-181a-5p
- mmu-miR-106a-5p
- mmu-miR-224-5p
- mmu-miR-3473a
- mmu-miR-338-3p
- mmu-miR-148a-3p
- mmu-miR-129-5p
- mmu-miR-712-5p
- mmu-miR-3473c
- mmu-miR-301b-3p
- mmu-miR-5130
- mmu-miR-24-3p
- mmu-miR-7b-5p
- mmu-miR-150-5p
- mmu-miR-21a-5p
- mmu-miR-5046
- mmu-miR-877-3p
- mmu-miR-202-5p
- mmu-miR-30a-5p
- mmu-miR-126a-3p
- mmu-miR-5101
- mmu-miR-3057-3p
- mmu-miR-23a-3p
- mmu-miR-425-5p
- mmu-miR-3100-5p
- mmu-miR-758-3p
- mmu-miR-499-5p
- mmu-miR-376b-3p
- mmu-miR-3057-5p
- mmu-miR-466m-3p
- mmu-miR-136-5p
- mmu-miR-669c-5p
- mmu-miR-452-5p
- mmu-miR-23b-5p
- mmu-miR-30b-5p
- mmu-miR-882
- mmu-miR-27b-3p
- mmu-miR-185-5p
- mmu-miR-26a-5p
- mmu-miR-203-3p
- mmu-miR-1970
- mmu-miR-1192
- mmu-miR-126a-5p
- mmu-miR-124-5p
- mmu-miR-466d-5p
- mmu-miR-7a-5p
- mmu-miR-466i-5p
- mmu-miR-133a-3p
- mmu-miR-20b-5p
- mmu-miR-30c-5p
- mmu-miR-28b
- mmu-miR-298-5p
- mmu-miR-466l-5p
- mmu-miR-320-3p
- mmu-let-7b-5p
- mmu-miR-599
- mmu-miR-1187
- mmu-miR-122-5p
- mmu-miR-1a-3p
- mmu-miR-34b-5p
- mmu-miR-450b-3p
